Term: congenital nonspherocytic hemolytic anemia
Species: Homo sapiens
Database: DISEASES (Jensen lab), knowledge channel; confidence from 1 to 5
Description: Any one of a group of congenital hemolytic anemias in which there is no abnormal hemoglobin or spherocytosis and in which there is a defect of glycolysis in the erythrocyte. Common causes include deficiencies in GLUCOSE-6-PHOSPHATE ISOMERASE; PYRUVATE KINASE; and GLUCOSE-6-PHOSPHATE DEHYDROGENASE.
Identifier: DOID:2861
Synonyms: chronic nonspherocytic hemolytic anemia; CNSHA; congenital nonspherocytic hemolytic anaemia; hereditary nonspherocytic hemolytic anaemia; hereditary nonspherocytic hemolytic anemia; HNSHA
Parent terms: is a congenital hemolytic anemia
Child terms with annotated genes: triosephosphate isomerase deficiency (1); congenital nonspherocytic hemolytic anemia 2 (1)

Genes annotated directly (1):
- PKLR (pyruvate kinase L/R): confidence 5, MedlinePlus

Further genes annotated to more specific terms (1):
TPI1
